# GMEB2 (glucocorticoid modulatory element binding protein 2)

Organism: Homo sapiens
Source: TransmiR v3, ChIP-seq

Level 1: binding at a predicted promoter (23):
hsa-mir-4754, hsa-mir-10394, hsa-mir-3180-1, hsa-mir-4440, hsa-mir-2467, hsa-mir-4660, hsa-mir-1303, hsa-mir-564, hsa-mir-3184, hsa-mir-7-3, hsa-mir-5188, hsa-mir-6511a-2, hsa-mir-3180-3, hsa-mir-6825, hsa-mir-3180-4, hsa-mir-3180-2, hsa-mir-7976, hsa-mir-6770-2, hsa-mir-4999, hsa-mir-6810, hsa-mir-12136, hsa-mir-4522, hsa-mir-4441

Level 2: binding at a promoter supported by high-throughput data (61):
hsa-mir-30b, hsa-mir-941-4, hsa-mir-548k, hsa-mir-6133, hsa-mir-1278, hsa-mir-148b, hsa-mir-423, hsa-mir-3163, hsa-mir-5697, hsa-mir-1914, hsa-mir-7705, hsa-mir-4263, hsa-mir-941-2, hsa-mir-8063, hsa-mir-6770-1, hsa-mir-4315-2, hsa-mir-5587, hsa-mir-1539, hsa-mir-5010, hsa-mir-6864, hsa-mir-590, hsa-mir-4745, hsa-mir-3176, hsa-mir-1254-1, hsa-mir-6865,
hsa-mir-6817, hsa-mir-30d, hsa-mir-558, hsa-mir-4779, hsa-mir-4721, hsa-mir-3150a, hsa-mir-6816, hsa-mir-6831, hsa-mir-7856, hsa-mir-22, hsa-mir-6511a-1, hsa-mir-6728, hsa-mir-647, hsa-mir-6770-3, hsa-mir-6832, hsa-mir-941-1, hsa-mir-4504, hsa-mir-941-3, hsa-mir-6866, hsa-mir-6786, hsa-mir-2277, hsa-mir-1293, hsa-mir-6776, hsa-mir-4485, hsa-mir-6511b-2,
hsa-mir-4657, hsa-mir-4315-1, hsa-mir-4738, hsa-mir-3939, hsa-mir-6869, hsa-mir-548at, hsa-mir-3941, hsa-mir-1322, hsa-mir-941-5, hsa-mir-630, hsa-mir-922
